Tmem168
Mus musculus, miEAA, miRTarBase mature

microRNAs (2):
mmu-miR-181a-5p, mmu-miR-136-5p
